Organism: Homo sapiens
Source: ChEA3 tissue library, lymphatic
Content: genes co-expressed with the factor in samples of this tissue

Co-expressed genes (300):
SLN, ZNF833P, S100A6, HFM1, RP11-146E13.5, DEFB124, FRMPD4, INMT-MINDY4, RASGEF1C, EPO, RP11-497J7.2, TH, EBF3, TMEM59, RP11-730G20.2, ASIP, AMPD1, SPMIP6, RP5-874C20.8, PABPN1L, MYL2, RP11-578F21.6, LA16C-60H5.7, RP11-296A16.1, RNF130,
IGHV5-51, PFN4, FGF16, IRX6, RARRES2, IGLV8-61, ARPC4-TTLL3, KCNQ4, RPS16, FAIM2, OSMR, PGC, CD81, SYN1, TRAV16, S100A9, C7, GLYATL2, C3, PTPRN, CFAP46, ADGRB3, WASHC3, VASP, RPL28,
XPNPEP2, TRDN, TRIM63, PRPH, TEX264, UNC45B, PCYT1B, MAP1LC3C, UBE2M, LGALS12, MCF2, GEM, PPP1R3F, MFGE8, LRRC23, FKBP7, DNAAF11, RNF25, AUP1, GFAP, FCN3, KCNK2, EFHB, MTIF3, EIF1,
AMPH, HS3ST2, FAM13C, TMIGD3, TDRD3, TREM2, SLC4A3, GRIK5, ZNF34, AQP11, PSD, BEGAIN, HPGDS, C11orf52, PRDX5, AC002985.3, ACTN2, TRAV8-2, LYG1, FXYD6-FXYD2, MAP7D1, KLHL30, COX7A2, ASB9, MYOZ1,
RP3-369A17.6, AC007192.4, SERPINF1, NEK11, SDCBP, TNNI1, RNF167, ANXA11, MYF6, CHURC1-FNTB, SPAG4, ATP5MF-PTCD1, STX4, CNGB1, TNNT2, ZFP37, NTHL1, SPAG7, MAPRE3, LXN, AIMP1, GAL3ST1, RAB2A, RNF112, PMF1-BGLAP,
TM9SF3, PTHLH, RP11-343C2.11, IL20RA, TMEM255A, OPTN, NHEJ1, THYN1, NMNAT3, NPM2, PSME1, EIF2D, PRMT1, LGI4, FAM149A, METTL9, PPIB, EBF4, ATOX1, CLU, CTD-2369P2.10, RP11-762I7.5, TMEM219, FGF7, NOP10,
INTS10, CIDEA, ZFYVE21, ENOX1, NUPR1, PRKN, SH3GL1P3, RAP1A, HMGN5, FUBP3, ANKZF1, NRAP, CRIP2, GET3, SPSB4, TJAP1, TRIP10, CTNNAL1, PALM2AKAP2, GRIP1, MIR1199, CAST, ATN1, GPX4, SLC25A12,
NAE1, DCTN2, CABYR, ZFP91-CNTF, CORO2B, LRRC24, HCN2, ILKAP, TOR1AIP1, DALRD3, RXFP1, PTPRA, RAB3IL1, ZNF572, RIMS4, CCDC124, PNPLA4, PIWIL4, SFTPA1, DRC10, SEPTIN3, BST2, SNRPD2, SPIN2A, RP11-793H13.10,
KLHL13, GSTP1, FGF1, SGSM3, STMN2, THPO, SUGP1, TRIM9, UQCR10, CACNA1S, RABAC1, IFT27, EIF2B3, RRBP1, PTS, RP11-1012A1.4, RP1-130H16.18, DBH, PARP6, MYBPC2, TFAP2E, NCAPH2, DDX24, CLASRP, RCAN2,
CTHRC1, MEIS3, CARMIL3, SPA17, SPATA18, PLCG1, COPS2, BEX1, MED24, MISO1, TMCO6, XIRP2, NOS2, GRIN2C, TCEAL9, TFPT, TNNT1, NRBP1, HTRA1, RGS11, LOC102724594, FBXO8, ZNF143, COLEC11, PMM1,
MPP2, MYL4, ATP6AP2, DYRK4, FXR2, SMIM5, TRPM3, TRAF3IP2, ZSCAN20, ZNF653, ACOXL, HDDC2, LIX1L, SLC4A1AP, SORCS1, GFI1B, PACSIN3, MARK4, RANGAP1, TNNT3, P3H3, UQCRC1, OCEL1, TDRD7, BMPER,
LDB1, B4GALNT4, NMB, FMO2, BCCIP, TTYH1, COX7A1, TMEM176B, KIF7, ST3GAL4, TRAPPC1, XAB2, AGMO, ADAMTSL5, ILDR1, CACNA1G, LMTK3, ATRIP, FOLR2, SLC6A9, VIP, TYROBP, ZDHHC1, OVGP1, ING4

Transcription factor: MKX (mohawk homeobox)
